Organism: Schizosaccharomyces pombe
Source: PomBase single-locus phenotype annotations

Genes whose perturbation gives this phenotype (4):
- dhc1 (dynein heavy chain, minus-end directed microtubule motor Dhc1): dhc1delta (deletion, microscopy) PMID:15509865
- mal3 (microtubule-binding protein Mal3): mal3delta (deletion, microscopy) PMID:25869666; mal3delta (deletion, microscopy) PMID:15177031
- ssm4 (dynactin microtubule-binding subunit, p150-Glued Ssm4): ssm4delta (deletion, microscopy) PMID:15509865
- tip1 (CLIP170 family protein Tip1): tip1delta (deletion, microscopy) PMID:15177031

Further genes annotated to more specific terms (1):
- tea2

Phenotype: abolished protein localization to microtubule plus-end
A cell phenotype observed in the vegetative growth phase of the life cycle in which the localization of a protein to the plus ends of microtubules does not occur.
Identifier: FYPO:0005814
Synonyms: abolished protein localisation to microtubule plus-end; abolished protein localization to microtubule plus end; abolished protein localization to microtubule plus-end during vegetative growth; protein localization to microtubule plus-end abolished
Parent terms: is a abolished protein localization to microtubule cytoskeleton during vegetative growth
Child terms with annotated genes: abolished protein localization to microtubule plus-end during mitotic interphase (1)
